Organism: Homo sapiens
Source: miEAA, GO Annotations indirect mature

microRNAs (286):
hsa-let-7b-5p, hsa-let-7e-5p, hsa-miR-100-5p, hsa-miR-106a-5p, hsa-miR-106b-5p, hsa-miR-107, hsa-miR-1193, hsa-miR-122-5p, hsa-miR-122b-3p, hsa-miR-124-3p, hsa-miR-1249-5p, hsa-miR-1250-3p, hsa-miR-1256, hsa-miR-126-5p, hsa-miR-1267, hsa-miR-129-5p, hsa-miR-1290, hsa-miR-1304-3p, hsa-miR-1307-3p, hsa-miR-138-1-3p, hsa-miR-141-3p, hsa-miR-141-5p, hsa-miR-142-3p, hsa-miR-143-5p, hsa-miR-1468-3p,
hsa-miR-147a, hsa-miR-149-5p, hsa-miR-152-3p, hsa-miR-153-5p, hsa-miR-155-5p, hsa-miR-17-3p, hsa-miR-17-5p, hsa-miR-181a-5p, hsa-miR-182-5p, hsa-miR-183-5p, hsa-miR-1976, hsa-miR-19a-3p, hsa-miR-19b-3p, hsa-miR-203a-3p, hsa-miR-20a-5p, hsa-miR-20b-5p, hsa-miR-21-3p, hsa-miR-21-5p, hsa-miR-2113, hsa-miR-212-5p, hsa-miR-221-5p, hsa-miR-222-3p, hsa-miR-2276-3p, hsa-miR-2392, hsa-miR-26b-5p,
hsa-miR-27a-3p, hsa-miR-27b-3p, hsa-miR-302b-5p, hsa-miR-302d-5p, hsa-miR-3064-5p, hsa-miR-31-5p, hsa-miR-3120-5p, hsa-miR-3122, hsa-miR-3125, hsa-miR-3126-3p, hsa-miR-3129-3p, hsa-miR-3135b, hsa-miR-3153, hsa-miR-3169, hsa-miR-3183, hsa-miR-3184-3p, hsa-miR-3189-3p, hsa-miR-32-5p, hsa-miR-329-3p, hsa-miR-330-3p, hsa-miR-335-5p, hsa-miR-338-5p, hsa-miR-33b-3p, hsa-miR-34a-5p, hsa-miR-3609,
hsa-miR-361-5p, hsa-miR-3612, hsa-miR-3616-5p, hsa-miR-362-3p, hsa-miR-3622a-5p, hsa-miR-3652, hsa-miR-3664-5p, hsa-miR-367-5p, hsa-miR-3672, hsa-miR-3674, hsa-miR-3680-3p, hsa-miR-3913-5p, hsa-miR-3916, hsa-miR-3929, hsa-miR-4267, hsa-miR-4280, hsa-miR-4282, hsa-miR-4284, hsa-miR-4287, hsa-miR-4294, hsa-miR-4302, hsa-miR-4311, hsa-miR-4325, hsa-miR-4422, hsa-miR-4423-3p,
hsa-miR-4423-5p, hsa-miR-4426, hsa-miR-4430, hsa-miR-4469, hsa-miR-4478, hsa-miR-4485-5p, hsa-miR-4494, hsa-miR-450a-1-3p, hsa-miR-450b-3p, hsa-miR-450b-5p, hsa-miR-4519, hsa-miR-452-3p, hsa-miR-455-5p, hsa-miR-4635, hsa-miR-4638-5p, hsa-miR-4639-3p, hsa-miR-4647, hsa-miR-4659a-3p, hsa-miR-4659b-3p, hsa-miR-4662b, hsa-miR-4666a-3p, hsa-miR-4676-5p, hsa-miR-4679, hsa-miR-4685-3p, hsa-miR-4687-3p,
hsa-miR-4709-5p, hsa-miR-4722-3p, hsa-miR-4723-3p, hsa-miR-4740-5p, hsa-miR-4762-5p, hsa-miR-4775, hsa-miR-4794, hsa-miR-4795-3p, hsa-miR-4795-5p, hsa-miR-4802-5p, hsa-miR-488-3p, hsa-miR-494-3p, hsa-miR-497-3p, hsa-miR-5010-3p, hsa-miR-502-5p, hsa-miR-504-3p, hsa-miR-507, hsa-miR-5088-3p, hsa-miR-5089-5p, hsa-miR-510-3p, hsa-miR-513a-5p, hsa-miR-515-3p, hsa-miR-519d-3p, hsa-miR-519e-3p, hsa-miR-520g-3p,
hsa-miR-520h, hsa-miR-526b-3p, hsa-miR-526b-5p, hsa-miR-539-5p, hsa-miR-545-5p, hsa-miR-548a-3p, hsa-miR-548a-5p, hsa-miR-548aa, hsa-miR-548ab, hsa-miR-548ac, hsa-miR-548ad-5p, hsa-miR-548ae-3p, hsa-miR-548ae-5p, hsa-miR-548ah-3p, hsa-miR-548ah-5p, hsa-miR-548aj-3p, hsa-miR-548aj-5p, hsa-miR-548ak, hsa-miR-548am-3p, hsa-miR-548am-5p, hsa-miR-548ap-3p, hsa-miR-548ap-5p, hsa-miR-548aq-3p, hsa-miR-548aq-5p, hsa-miR-548ar-3p,
hsa-miR-548ar-5p, hsa-miR-548as-5p, hsa-miR-548au-5p, hsa-miR-548aw, hsa-miR-548ay-5p, hsa-miR-548az-3p, hsa-miR-548az-5p, hsa-miR-548b-5p, hsa-miR-548bb-3p, hsa-miR-548bb-5p, hsa-miR-548c-5p, hsa-miR-548d-3p, hsa-miR-548d-5p, hsa-miR-548e-3p, hsa-miR-548f-3p, hsa-miR-548f-5p, hsa-miR-548g-5p, hsa-miR-548h-3p, hsa-miR-548h-5p, hsa-miR-548i, hsa-miR-548j-3p, hsa-miR-548j-5p, hsa-miR-548n, hsa-miR-548o-5p, hsa-miR-548t-3p,
hsa-miR-548t-5p, hsa-miR-548w, hsa-miR-548x-3p, hsa-miR-548x-5p, hsa-miR-548y, hsa-miR-548z, hsa-miR-552-5p, hsa-miR-557, hsa-miR-5571-5p, hsa-miR-5582-3p, hsa-miR-5582-5p, hsa-miR-5583-3p, hsa-miR-5583-5p, hsa-miR-5584-5p, hsa-miR-559, hsa-miR-5681a, hsa-miR-5693, hsa-miR-5698, hsa-miR-573, hsa-miR-575, hsa-miR-580-3p, hsa-miR-590-3p, hsa-miR-593-5p, hsa-miR-6072, hsa-miR-6073,
hsa-miR-615-3p, hsa-miR-647, hsa-miR-648, hsa-miR-6499-3p, hsa-miR-650, hsa-miR-6501-5p, hsa-miR-6504-5p, hsa-miR-6505-3p, hsa-miR-6512-3p, hsa-miR-6513-5p, hsa-miR-6515-5p, hsa-miR-660-3p, hsa-miR-664a-5p, hsa-miR-6720-5p, hsa-miR-6727-3p, hsa-miR-6728-5p, hsa-miR-6733-5p, hsa-miR-6739-5p, hsa-miR-6741-3p, hsa-miR-6747-3p, hsa-miR-6769b-3p, hsa-miR-6791-3p, hsa-miR-6794-3p, hsa-miR-6797-5p, hsa-miR-6800-3p,
hsa-miR-6812-3p, hsa-miR-6818-5p, hsa-miR-6826-5p, hsa-miR-6829-3p, hsa-miR-6835-3p, hsa-miR-6842-3p, hsa-miR-6843-3p, hsa-miR-6844, hsa-miR-6845-3p, hsa-miR-6847-5p, hsa-miR-6848-3p, hsa-miR-6858-3p, hsa-miR-6859-5p, hsa-miR-6864-3p, hsa-miR-6867-3p, hsa-miR-6875-3p, hsa-miR-6888-3p, hsa-miR-6890-3p, hsa-miR-6891-3p, hsa-miR-7110-3p, hsa-miR-7113-3p, hsa-miR-744-3p, hsa-miR-769-3p, hsa-miR-7703, hsa-miR-7974,
hsa-miR-8055, hsa-miR-8070, hsa-miR-8073, hsa-miR-8485, hsa-miR-877-5p, hsa-miR-887-5p, hsa-miR-891a-3p, hsa-miR-92a-3p, hsa-miR-92b-3p, hsa-miR-93-3p, hsa-miR-93-5p

microRNA set: chromatoid body (GO:0033391)
